Organism: Mus musculus
Source: miEAA, GO Annotations indirect mature

microRNAs (34):
- mmu-miR-1943-5p
- mmu-miR-743a-3p
- mmu-miR-297a-5p
- mmu-miR-7b-5p
- mmu-miR-301b-3p
- mmu-miR-665-3p
- mmu-miR-3473a
- mmu-miR-743b-3p
- mmu-miR-142a-5p
- mmu-miR-149-5p
- mmu-miR-466k
- mmu-miR-3065-5p
- mmu-miR-335-3p
- mmu-miR-882
- mmu-miR-425-5p
- mmu-miR-668-3p
- mmu-miR-3058-5p
- mmu-miR-466d-5p
- mmu-miR-466i-5p
- mmu-miR-466l-5p
- mmu-miR-26a-5p
- mmu-miR-758-3p
- mmu-miR-693-5p
- mmu-miR-599
- mmu-miR-324-3p
- mmu-miR-694
- mmu-miR-1970
- mmu-miR-3064-3p
- mmu-miR-185-5p
- mmu-miR-541-5p
- mmu-miR-34b-5p
- mmu-miR-124-3p
- mmu-miR-340-5p
- mmu-miR-17-5p

microRNA set: negative regulation of collateral sprouting (GO:0048671)
